Gene set: Gluconeogenesis R-HSA-70263
Species: Homo sapiens
Database: Enrichr library Reactome 2022
Set type: genes taking part in a curated pathway
Resource: https://reactome.org/download-data

Genes (32):
ALDOB, ALDOC, ENO1, ENO2, ENO3, FBP1, G6PC1, G6PC2, G6PC3, GAPDHS, GNPDA1, GOLT1A, GOT2, LOC112694756, MDH1, MDH2, PCK1, PCK2, PCNX4, PGAM2, PGAM4, PGK1, PROC, SLC25A1, SLC25A10,
SLC25A11, SLC25A12, SLC25A13, SLC37A1, SLC37A2, SLC37A4, TPI1
